Organism: Homo sapiens
Source: Enrichr library Orphanet Augmented 2021
Set type: genes associated with a disease
Resource: http://www.orphadata.org/

Genes (120):
ADCY8, ADCYAP1R1, ADGRL2, ADGRL3, ANK2, ANOS1, ASTN1, BRINP1, CACHD1, CACNA2D1, CACNG7, CCDC141, CCKBR, CHD7, CLVS2, CNTFR, COL11A1, CRABP1, CRMP1, CSRNP3, DCC, DCLK1, DPYSL3, DUSP6, EFNB3,
EPHA7, ETV1, FAT3, FBN3, FEZF1, FGF17, FGF8, FGFR1, FLRT3, GAL3ST3, GALNT13, GALNT17, GAP43, GJA1, GPM6B, GPRC5B, GRID2, HCN4, HESX1, HS6ST1, ID4, IGDCC4, IGLON5, IL17RD, INPP5F,
ITSN1, KCNT2, KIF1A, KIF1B, LINGO1, LRCH2, LRP4, LRRC3B, MAGEL2, MAP1B, MARK1, MEGF10, NCAN, NDNF, NES, NKAIN1, NKAIN4, NLGN1, NLGN4X, OPCML, OTX2, PCDH19, PCDHB15, PCDHGC4, PHF21B,
PLP1, PLPPR5, PROK2, PROKR2, PTN, PTPN5, PTPRD, PTPRG, PTPRZ1, PURG, RND2, SALL3, SEMA3A, SEMA5B, SEMA6A, SFRP1, SHISA6, SLC35F1, SOX10, SOX2, SPRY4, ST8SIA2, STOX2, SYT6, TACR3,
TAGLN3, TCEAL7, TENM3, TMEFF1, TMEM132B, TMEM151B, TMEM178A, TMEM200C, TMEM35A, TRIL, TRIM2, TUBB2B, UNC5D, VANGL2, VAT1L, WDR11, ZDHHC22, ZIC3, ZNF423, ZNF462

Gene list: Kallmann syndrome ORPHA:478
